# embryonic arrest WBPhenotype:0000867

Organism: Caenorhabditis elegans
Source: WormEnrichr library Phenotypes WormBase 2018
Set type: genes associated with a phenotype

Genes (194):
let-363, his-64, cki-1, lag-1, spt-5, mup-1, hmr-1, uaf-2, par-4, ascc-1, cuti-1, iscu-1, disl-2, ekl-1, lsm-3, pho-1, let-607, Y39B6A.3, zyg-1, his-44, emb-19, cel-1, srz-80, rgr-1, cup-5,
snr-3, glp-1, let-392, fdx-2, snr-6, ints-6, cdt-1, snr-4, him-3, rpt-4, mog-1, sex-1, sys-1, itr-1, dyn-1, F32H2.6, his-25, cit-1.2, mel-29, let-589, puf-7, taf-9, aph-1, nhr-40, zyg-8,
ptc-1, mus-101, emb-12, cdk-1, air-1, rib-2, alg-1, pos-1, let-805, lev-11, bir-1, mex-6, zyg-5, hda-1, cks-1, tyms-1, rpl-26, puf-10, ama-1, taf-10, puf-5, his-43, alg-2, dlg-1, snr-7,
his-9, emb-20, his-15, apg-1, nfs-1, emb-11, mel-30, nhr-2, his-13, lin-9, prp-19, csr-1, cit-1.1, goa-1, his-56, rba-1, fln-1, cdc-25.2, lsm-1, mom-1, tbx-35, cnx-1, mig-6, par-1, let-725,
ego-4, peli-1, mel-11, zyg-10, mup-4, nxf-1, his-46, din-1, ceh-34, emb-27, cdl-1, gld-1, unc-57, sptf-3, snr-5, let-522, rho-1, emb-25, rbx-1, coh-3, mog-4, zyg-3, snr-1, rnp-7, ulp-2,
ego-1, dve-1, let-502, acs-2, fasn-1, K10D2.5, apb-1, C08F8.10, vps-41, his-12, coh-1, let-657, unc-45, brc-2, let-532, mtcu-2, pyr-1, emb-21, frm-5.1, K08E4.2, vab-23, lin-53, cyk-3, zyg-7, sap-49,
emb-1, par-2, mex-3, chc-1, Y62E10A.6, spn-4, hlh-1, R119.5, his-11, txdc-9, mog-5, mca-3, nhr-67, unc-54, emb-8, unc-32, lpd-8, ttb-1, pxn-2, gex-5, polg-1, spt-4, smn-1, ubc-9, pop-1,
pha-4, uaf-1, acs-1, frk-1, snr-2, klp-3, rpt-6, his-42, Y82E9BR.2, cdk-9, puf-6, lin-12, rhgf-2, drh-3, hmp-2, vps-16, his-16, sptl-1, taf-4
